# Moderate Obesity

Organism: Homo sapiens
Source: Harmonizome dataset DisGeNET Gene-Disease Associations
Set type: disease
Association: gene-disease associations curated from genetic association studies
Measurement: genetic association by data aggregation from genome-wide association and other genetic association studies

Genes (11):
ACE, ADIPOQ, ADRB3, CCL2, DRD4, EGF, ENPP1, GSR, IL6, NR0B2, TNF

Link: https://www.disgenet.org/browser/0/1/0/C0694533
